# Psychogenic coma

Organism: Homo sapiens
Source: DisGeNET, curated associations
Class: Mental or Behavioral Dysfunction

Associated genes (5):
- CPS1 (carbamoyl-phosphate synthase 1): score 0.30; CTD; 1 papers
- CYP2D6 (cytochrome P450 family 2 subfamily D member 6 (gene/pseudogene)): score 0.30; CTD; 1 papers
- GCG (glucagon): score 0.30; CTD; 1 papers
- OXT (oxytocin/neurophysin I prepropeptide): score 0.30; CTD; 3 papers
- TSHB (thyroid stimulating hormone subunit beta): score 0.30; CTD; 1 papers

UMLS: C0860634
